GO term: respiratory chain complex I
Species: Rattus norvegicus
Database: Gene Ontology annotations
Description: Respiratory chain complex I is an enzyme of the respiratory chain. It consists of several polypeptide chains and is L-shaped, with a horizontal arm lying in the membrane and a vertical arm that projects into the matrix. The electrons of NADH enter the chain at this complex.
Identifier: GO:0045271
Synonyms: NADH dehydrogenase (ubiquinone) complex; NADH dehydrogenase complex (ubiquinone); NADH-Q oxidoreductase complex
Parent terms: is a NADH dehydrogenase complex; is a respiratory chain complex; is a transmembrane transporter complex
Aspect: cellular component
Evidence codes: IBA biological aspect of ancestor; IDA direct assay; IEA electronic annotation; ISO sequence orthology; ISS sequence or structural similarity

Genes annotated directly (18):
- Ndufb3l2 (NADH:ubiquinone oxidoreductase subunit B3 like 2): part of, IEA
- Ndufs2 (NADH:ubiquinone oxidoreductase core subunit S2): part of, IDA PMID:30922174; IBA; IEA; ISO
- Ndufa9 (NADH:ubiquinone oxidoreductase subunit A9): part of, ISS; ISO
- Ndufa10 (NADH:ubiquinone oxidoreductase subunit A10): part of, ISS; IBA; ISO
- Ndufa10l1 (NADH dehydrogenase (ubiquinone) 1 alpha subcomplex 10-like 1): part of, ISS; IBA; ISO
- Ndufc2 (NADH:ubiquinone oxidoreductase subunit C2): part of, ISO
- Ndufaf2 (NADH:ubiquinone oxidoreductase complex assembly factor 2): part of, IEA
- Yjefn3 (YjeF N-terminal domain containing 3): part of, IEA
- Ndufs5 (NADH:ubiquinone oxidoreductase subunit S5): part of, IBA; ISO
- Ndufa1 (NADH:ubiquinone oxidoreductase subunit A1): part of, ISO
- Coxfa4 (cytochrome c oxidase associated subunit FA4): part of, IDA PMID:30361421
- Ndufb1 (NADH:ubiquinone oxidoreductase subunit B1): part of, ISS; IBA; IEA
- Ndufa7 (NADH:ubiquinone oxidoreductase subunit A7): part of, ISO
- Ndufa6 (NADH:ubiquinone oxidoreductase subunit A6): part of, IEA; IBA; ISO
- Ndufv3 (NADH:ubiquinone oxidoreductase subunit V3): part of, IEA; ISS; IBA; ISO
- Ndufa11 (NADH:ubiquinone oxidoreductase subunit A11): part of, IEA; ISS; IBA; ISO
- Ndufb4 (NADH:ubiquinone oxidoreductase subunit B4): part of, IBA; ISO
- Ndufa12 (NADH:ubiquinone oxidoreductase subunit A12): part of, IEA; IBA; ISO

Genes annotated directly: part of, IBA; IEA; ISO (17):
- mt-Nd3 (NADH dehydrogenase 3, mitochondrial)
- Ndufa8 (NADH:ubiquinone oxidoreductase subunit A8)
- Ndufs3 (NADH:ubiquinone oxidoreductase core subunit S3)
- Ndufs7 (NADH:ubiquinone oxidoreductase core subunit S7)
- Ndufv1 (NADH:ubiquinone oxidoreductase core subunit V1)
- Ndufb11 (NADH:ubiquinone oxidoreductase subunit B11)
- mt-Nd5 (NADH dehydrogenase 5, mitochondrial)
- mt-Nd4 (NADH dehydrogenase 4, mitochondrial)
- Ndufa13 (NADH:ubiquinone oxidoreductase subunit A13)
- Ndufb5 (NADH:ubiquinone oxidoreductase subunit B5)
- Ndufs4 (NADH:ubiquinone oxidoreductase subunit S4)
- mt-Nd1 (NADH dehydrogenase 1, mitochondrial)
- Ndufb7 (NADH:ubiquinone oxidoreductase subunit B7)
- mt-Nd2 (NADH dehydrogenase 2, mitochondrial)
- Ndufb10 (NADH:ubiquinone oxidoreductase subunit B10)
- Ndufab1 (NADH:ubiquinone oxidoreductase subunit AB1)
- Ndufb3 (NADH:ubiquinone oxidoreductase subunit B3)

Genes annotated directly: part of, IBA (4):
- Ndufb11b (NADH:ubiquinone oxidoreductase subunit B11B)
- Ndufb4l4 (NADH:ubiquinone oxidoreductase subunit B4 like 4)
- LOC120094308 (NADH dehydrogenase [ubiquinone] 1 beta subcomplex subunit 4-like)
- Ndufb4l1 (NADH:ubiquinone oxidoreductase subunit B4-like 1)

Genes annotated directly: part of, IEA; ISO (9):
Ndufc1, Ndufb8, Ndufs8, Ndufa2, Ndufa3, Ndufb9, mt-Nd6, Ndufb2, Ndufb6

Genes annotated directly: part of, ISS; IBA; IEA; ISO (5):
mt-Nd4l Ndufa5 Ndufs1 Ndufs6 Ndufv2

Genes annotated directly: part of, IBA; IEA (4):
Ndufb3l1, ENSRNOG00000070521, Ndufb3l3, LOC120099907
